Phenotype: decreased dendritic spine density
Species: Mus musculus
Database: Mouse Genome Informatics, Mammalian Phenotype annotations of single-gene genotypes
Description: decrease in the number of dendritic spines in a given cross-sectional area of a dendrite
Identifier: MP:0020508
Parent terms: is a abnormal dendritic spine density

Genes whose perturbation gives this phenotype (47):
- Zfp804a (zinc finger protein 804A): Zfp804a<em1Yqd>/Zfp804a<em1Yqd> PMID:33303946
- Foxo6 (forkhead box O6): Foxo6<tm1Abru>/Foxo6<tm1Abru> PMID:23222102
- Supt16 (SPT16, facilitates chromatin remodeling subunit): Supt16<em1Hguo>/Supt16<+> PMID:36226587
- Tspan7 (tetraspanin 7): Tspan7<tm1Mpass>/Tspan7<tm1Mpass> PMID:28968657
- Slc39a8 (solute carrier family 39 (metal ion transporter), member 8): Slc39a8<em1Xijl>/Slc39a8<em1Xijl> PMID:36056013
- Arf4 (ARF GTPase 4): Arf4<Gt(CSH658)Byg>/Arf4<+> PMID:23050017
- Setd1a (SET domain containing 1A): Setd1a<em1Yzhg>/Setd1a<+> PMID:35245111
- Fgf13 (fibroblast growth factor 13): Fgf13<em1Xuzh>/Y PMID:34184986
- Lrrtm3 (leucine rich repeat transmembrane neuronal 3): Lrrtm3<tm1Msa>/Lrrtm3<tm1Msa> PMID:26776509
- Dnajc30 (DnaJ heat shock protein family (Hsp40) member C30): Dnajc30<tm1(KOMP)Vlcg>/Dnajc30<tm1(KOMP)Vlcg> PMID:30318146
- Atp9a (ATPase, class II, type 9A): Atp9a<em1Bcgen>/Atp9a<em1Bcgen> PMID:36604604
- Ythdf1 (YTH N6-methyladenosine RNA binding protein 1): Ythdf1<em1Chhe>/Ythdf1<em1Chhe> PMID:30401835
- Upf3b (UPF3 regulator of nonsense transcripts homolog B (yeast)): Upf3b<Gt(IST14619B5)Tigm>/Y PMID:28948974; Upf3b<Gt(IST14619B5)Tigm>/Upf3b<Gt(IST14619B5)Tigm> PMID:28948974
- Caln1 (calneuron 1): Caln1<em1Mrkr>/Caln1<em1Mrkr> PMID:37355986
- Ppara (peroxisome proliferator activated receptor alpha): Ppara<em1Tyrb>/Ppara<em1Tyrb> PMID:33279456
- Tafa5 (TAFA chemokine like family member 5): Tafa5<em1Yw>/Tafa5<em1Yw> PMID:32317715
- Elp2 (elongator acetyltransferase complex subunit 2): Elp2<em2Bjw>/Elp2<em2Bjw> PMID:33976153
- Kctd13 (potassium channel tetramerisation domain containing 13): Kctd13<tm1.1(KOMP)Vlcg>/Kctd13<tm1.1(KOMP)Vlcg> PMID:29088697
- Grn (granulin): Grn<tm1Blrl>/Grn<tm1Blrl> PMID:22062772; Grn<tm1.1Hiok>/Grn<+> PMID:29382817
- Nexmif (neurite extension and migration factor): Nexmif<tm1(KOMP)Wtsi>/Y PMID:31704787
- Kif21b (kinesin family member 21B): Kif21b<tm2a(KOMP)Wtsi>/Kif21b<tm2a(KOMP)Wtsi> PMID:27117409
- Nedd9 (neural precursor cell expressed, developmentally down-regulated gene 9): Nedd9<tm1.1Mcda>/Nedd9<tm1.1Mcda> PMID:26683084
- Shank3 (SH3 and multiple ankyrin repeat domains 3): Shank3<em1Hzo>/Shank3<em1Hzo> PMID:30610205
- Adnp (activity-dependent neuroprotective protein): Adnp<em1Goz>/Adnp<+> PMID:34865853
- Csmd3 (CUB and Sushi multiple domains 3): Csmd3<em1Yawa>/Csmd3<em1Yawa> PMID:35245678
- Pak2 (p21 (RAC1) activated kinase 2): Pak2<Gt(OST104058)Lex>/Pak2<+> PMID:30134165
- Ube3b (ubiquitin protein ligase E3B): Ube3b<tm1a(EUCOMM)Hmgu>/Ube3b<tm1a(EUCOMM)Hmgu> PMID:30808755
- Dipk1c (divergent protein kinase domain 1C): Dipk1c<em1Yxy>/Dipk1c<em1Yxy> PMID:35858575
- Kansl1 (KAT8 regulatory NSL complex subunit 1): Kansl1<em1.1Cya>/Kansl1<+> PMID:35177641
- Jade2 (jade family PHD finger 2): Jade2<em1Cya>/Jade2<em1Cya> PMID:36008159
- Kdm5c (lysine demethylase 5C): Kdm5c<tm1.2Yshi>/Y PMID:26804915
- Bbs5 (Bardet-Biedl syndrome 5): Bbs5<tm1b(EUCOMM)Wtsi>/Bbs5<tm1b(EUCOMM)Wtsi> PMID:31479441
- Prss12 (serine protease 12 neurotrypsin (motopsin)): Prss12<tm1Mits>/Prss12<tm1Mits> PMID:20092579
- Dlgap2 (DLG associated protein 2): Dlgap2<tm1.1Ssfg>/Dlgap2<tm1.1Ssfg> PMID:25071926
- Mir501 (microRNA 501): Mir501<tm1Rchen>/Y PMID:35984881
- Bbs4 (Bardet-Biedl syndrome 4): Bbs4<Gt1Nk>/Bbs4<Gt1Nk> PMID:31479441
- Smc3 (structural maintenance of chromosomes 3): Smc3<tm1.2Toshi>/Smc3<+> PMID:28408410
- Otud7a (OTU domain containing 7A): Otud7a<em1Cpsc>/Otud7a<em1Cpsc> PMID:29395075
- Susd4 (sushi domain containing 4): Susd4<tm1Lex>/Susd4<tm1Lex> PMID:32179479
- Vrk3 (vaccinia related kinase 3): Vrk3<Gt(YTA189)Byg>/Vrk3<Gt(YTA189)Byg> PMID:28899869
- Nsmf (NMDA receptor synaptonuclear signaling and neuronal migration factor): Nsmf<tm1.2Mrkr>/Nsmf<tm1.2Mrkr> PMID:26977770
- Bbs1 (Bardet-Biedl syndrome 1): Bbs1<tm1Vcs>/Bbs1<tm1Vcs> PMID:31479441
- Trap1 (TNF receptor-associated protein 1): Trap1<em1Iimcb>/Trap1<em1Iimcb> PMID:39333440
- Gpr88 (G-protein coupled receptor 88): Gpr88<tm1.2Ics>/Gpr88<tm1.2Ics> PMID:26188600
- Git1 (GIT ArfGAP 1): Git1<tm1Bcb>/Git1<tm1Bcb> PMID:20043896
- Ftsj1 (FtsJ RNA 2'-O-methyltransferase 1): Ftsj1<tm1Tomik>/Y PMID:33771871
- Tmem59 (transmembrane protein 59): Tmem59<tm1.1Tqw>/Tmem59<tm1.1Tqw> PMID:28058580
